Vesicles (subcellular location)
Homo sapiens, Human Protein Atlas

Genes (2488):
AACS AADAT AAK1 AASS ABCA12 ABCA13 ABCA2 ABCA3 ABCB9 ABCC4 ABCG1 ABCG8 ABHD14A ABHD14A-ACY1 ABHD17A ABHD3 ABHD5 ABHD6 ABI2 ABT1 ABTB2 AC005726.1 AC007325.2 ACBD4 ACBD7
ACE ACHE ACKR2 ACKR3 ACKR4 ACOT8 ACOX2 ACRBP ACSBG1 ACSL1 ACSL6 ACSM5 ACSS2 ACTL10 ACTR10 ACVR1B ACY1 ADAM10 ADAM15 ADAM19 ADAM9 ADAMTS13 ADAMTS14 ADAMTS16 ADAMTS19
ADAMTS2 ADAMTS7 ADAMTS9 ADAMTSL1 ADAMTSL2 ADAMTSL3 ADCY2 ADCY5 ADCY7 ADCYAP1R1 ADGRA2 ADGRE2 ADGRG5 ADGRV1 ADHFE1 ADORA2A ADORA2B ADRA1A ADRA2B ADRB3 AEBP1 AFTPH AGFG1 AGK AGMO
AGPAT4 AGR3 AGRP AGTR1 AGTRAP AGXT AHCYL2 AIFM2 AKAP3 AKAP7 AKAP9 AKT2 ALCAM ALDH3A1 ALDOC ALG13 ALOX12B ALS2 AMACR AMBN AMBP AMBRA1 AMER1 AMH AMHR2
AMIGO1 ANAPC1 ANAPC15 ANAPC7 ANGPTL4 ANKRD13A ANKRD13B ANKRD2 ANKRD26 ANKRD27 ANKRD31 ANKRD35 ANKRD39 ANKRD6 ANO10 ANTXR1 ANXA10 ANXA11 ANXA8 ANXA8L1 AOAH AP1B1 AP1G1 AP1M1 AP1M2
AP1S1 AP1S2 AP1S3 AP2A1 AP2A2 AP2B1 AP3B1 AP3S1 AP3S2 AP4B1 AP4S1 AP5B1 APBA3 APEX2 APLP2 APOA1 APOA4 APOB APOE APOL4 APP APPL1 APPL2 AQP10 AQP11
AQP7 AQP7B ARAP1 ARC ARCN1 AREL1 ARFGAP1 ARFIP1 ARHGAP1 ARHGAP25 ARHGAP30 ARHGAP36 ARHGEF10L ARHGEF33 ARL14EP ARL4D ARMC8 ARMCX4 ARMH3 ARPC1B ARPC5 ARPIN-AP3S2 ARPP19 ARR3 ARRDC4
ARSD ARSF ARSI ARSK ARV1 ASAP3 ASB7 ASGR1 ASIP ASPSCR1 ASTN1 ATF3 ATF5 ATG12 ATG14 ATG2A ATG2B ATG5 ATG9A ATM ATP11A ATP13A1 ATP1A1 ATP23 ATP6V0A1
ATP6V0A2 ATP6V0C ATP6V0D2 ATP6V1A ATP6V1B2 ATP8A1 ATP8B4 ATPSCKMT ATXN7L2 AUH AUP1 AXIN1 AXL AZGP1 AZU1 B3GALNT1 B3GAT1 B3GNT2 B4GALNT3 B4GALNT4 B4GALT2 B4GALT5 B9D1 B9D2 BAAT
BAG5 BAG6 BAMBI BARX1 BAX BBIP1 BBOX1 BBS2 BBS9 BCAS1 BCL2L12 BCL2L14 BCL3 BCL6B BCL7A BCS1L BDKRB2 BEND7 BHLHE41 BICD1 BICDL1 BIRC6 BLNK BLOC1S4 BLOC1S5
BLTP3B BLVRB BMAL1 BMP2 BMP7 BMP8A BMP8B BORCS5 BORCS6 BORCS7 BORCS8 BPIFB2 BRAF BRD10 BRD3OS BRSK1 BRWD1 BSG BST2 BTAF1 BTBD18 BTBD3 BTG2 BTN3A1 BTN3A3
BTNL9 BZW1 C10orf62 C10orf67 C11orf16 C11orf24 C11orf42 C11orf91 C12orf60 C12orf75 C15orf61 C18orf32 C18orf54 C19orf81 C19orf84 C1GALT1C1 C1orf105 C1orf53 C1QL1 C1QL2 C1QL3 C1QL4 C1QTNF12 C1QTNF4 C1QTNF7
C20orf141 C20orf173 C2CD4C C3orf49 C4orf36 C5AR1 C6orf58 C8orf44-SGK3 C9orf153 C9orf72 CA10 CA11 CA13 CA4 CAAP1 CAB39 CAB39L CACNA1H CACNB3 CACNG4 CADPS CADPS2 CALB1 CALCOCO2 CALCR
CALML6 CALN1 CAMLG CAMTA2 CAPN6 CAPN8 CAPN9 CAPS2 CAPZB CARF CASP10 CASZ1 CAT CATSPER2 CAV2 CAV3 CAVIN1 CBS CC2D1B CC2D2B CCDC122 CCDC134 CCDC136 CCDC169 CCDC169-SOHLH2
CCDC22 CCDC66 CCDC83 CCDC92 CCDC93 CCKBR CCL15 CCL2 CCN2 CCN3 CCNL2 CCT3 CCZ1 CCZ1B CD14 CD1B CD1C CD24 CD27 CD276 CD300A CD300C CD320 CD3D CD40
CD47 CD59 CD63 CD68 CD82 CD84 CD93 CDC25B CDC42EP2 CDCP1 CDH12 CDH24 CDK5R1 CDK5RAP3 CDKL1 CDKL3 CDX2 CEBPA CEBPZ CECR2 CELF2 CELSR2 CEMIP2 CEP164 CEP295NL
CEP83 CEP85 CERK CERS4 CFAP126 CFAP418 CFAP73 CFB CFDP1 CFH CFHR1 CFHR3 CFP CGRRF1 CHCT1 CHD1 CHD2 CHEK1 CHGA CHGB CHI3L1 CHIC1 CHIC2 CHP1 CHPF
CHPT1 CHRDL2 CHRM3 CHRNA4 CHST7 CIC CIDEB CILK1 CIMAP3 CIMIP2C CITED2 CITED4 CKLF CKS1B CKS2 CLBA1 CLCF1 CLCN3 CLCN4 CLDN14 CLDN2 CLDN23 CLDN7 CLDN9 CLEC16A
CLINT1 CLIP4 CLN6 CLNK CLOCK CLPSL2 CLRN1 CLSTN2 CLTB CLTCL1 CLTRN CLUH CMKLR2 CMTM4 CMTM5 CMTM6 CMTR1 CNGA1 CNIH1 CNNM2 CNPY4 CNST CNTD1 CNTF CNTNAP5
COCH COG4 COL12A1 COL14A1 COL1A1 COL20A1 COL22A1 COL25A1 COL26A1 COL4A2 COL4A3 COL4A5 COL5A1 COL6A3 COL7A1 COL8A1 COL9A2 COLEC12 COLGALT1 COLGALT2 COMMD2 COMMD4 COMMD7 COMT COPB1
COPS2 CORO2A CPE CPEB4 CPLX1 CPLX2 CPM CPNE6 CPQ CPSF2 CPSF4 CRB1 CREB3 CREB5 CREG1 CREM CRIPTO CRIPTO3 CRISPLD2 CROT CRP CRYGA CRYGB CRYGC CRYGD
CSAD CSF1R CSF2 CSK CSMD1 CSNK1G2 CSPG5 CSPP1 CSRNP1 CST3 CSTF2T CT55 CTAG1A CTAG1B CTAG2 CTDP1 CTDSPL CTNNA1 CTNS CTSA CTSB CTSC CTSE CTSF CTSH
CTSK CTSL CTSS CTSZ CTTN CXCL16 CXCL5 CXCR2 CXorf38 CYB561A3 CYB5A CYP17A1 CYP27C1 CYP2C18 CYP2C19 CYP2C8 CYP2C9 CYP2U1 CYP3A4 CYP3A43 CYP3A5 CYP3A7 CYP3A7-CYP3A51P CYP4B1 CYSRT1
CZIB DAAM2 DAB1 DAB2 DACT3 DAG1 DAP DAPK2 DAPK3 DBF4B DBH DBNL DBX2 DCAF15 DCHS2 DCLK3 DCP1B DCT DCUN1D4 DDX31 DDX59 DEFA5 DENND10 DENND1A DENND3
DENND4C DENND5A DENND6A DEPP1 DERL3 DESI2 DGAT2 DGKA DGKG DGKH DHRS12 DHRS13 DHRS4 DIAPH2 DIDO1 DIO2 DIO3 DIP2C DIPK1B DIRAS1 DISP2 DKK3 DKKL1 DLC1 DLG1
DLG2 DLGAP1 DLGAP4 DLK2 DLX1 DMPK DMRT2 DMRTA1 DMXL2 DNAAF3 DNAH7 DNAI1 DNAI7 DNAJA3 DNAJB13 DNAJC13 DNAJC16 DNAJC22 DNAJC5 DNASE1 DNM1L DNMT3A DOLPP1 DOP1A DPCD
DPF2 DPP7 DPT DPY19L1 DPY19L4 DPYSL4 DRAM2 DRC11 DRC2 DRC4 DRC5 DRG2 DSG2 DTD2 DTWD1 DTX2 DTX4 DUSP22 DVL1 DYDC2 DYNLT4 DYRK4 DZIP3 E2F5 EAF1
EBF1 EBF3 ECHDC1 ECSCR ECT2L EDA EEA1 EEF2KMT EEPD1 EFHB EFNA5 EFTUD2 EGFL8 EGLN1 EGR3 EHBP1L1 EIF1AD EIF2B3 EIF4A3 EIF4ENIF1 EIF5A2 ELANE ELAVL4 ELFN2 ELMOD1
ELOC ELOVL3 EML6 EMP1 EMP3 ENO4 ENSG00000197991 ENSG00000241690 ENSG00000244255 ENSG00000255835 ENSG00000260643 ENSG00000265118 ENSG00000269547 ENSG00000271254 ENSG00000283761 ENSG00000284512 ENSG00000284969 ENSG00000285382 ENSG00000285837 ENSG00000285880 ENSG00000285953 ENSG00000286185 ENSG00000289027 ENTPD4 ENTPD8
ENTREP2 EPGN EPHA5 EPHX4 EPN1 EPN2 EPN3 EPS15 EPS15L1 EPS8L3 ERC1 ERCC3 EREG ERGIC1 ERGIC2 ERI1 ERICH2 ERV3-1 ESM1 ESPL1 ESPN ESPNL ESR1 ESR2 ETAA1
ETV3 EVA1A EVI2A EVI5 EVL EXOC2 EXOC3L1 EXOC3L2 EXOC5 EXOC7 EXOSC4 EXOSC8 EYA1 F11 F3 FAAP24 FAM110A FAM114A2 FAM161B FAM177A1 FAM180A FAM184A FAM186A FAM219A FAM220A
FAM3B FAM43A FAM78A FAM78B FAM86B1 FAM86B2 FAM89A FANCD2OS FANCL FAT2 FBXL6 FBXO16 FBXO45 FBXO46 FBXW11 FBXW12 FBXW7 FCGR1A FCHO2 FCSK FERMT3 FES FETUB FEZF2 FFAR4
FGD6 FGF23 FGFR2 FGFRL1 FGG FIG4 FJX1 FKBP1B FLCN FLOT1 FLOT2 FLRT3 FMNL3 FMO4 FNBP1 FNBP1L FNDC11 FOSB FOXF2 FOXI1 FOXJ3 FOXK2 FOXN2 FPGT FPGT-TNNI3K
FRAT1 FRMPD2 FSD1L FST FSTL1 FSTL4 FTCDNL1 FTH1 FTO FUCA1 FUT4 FXYD6-FXYD2 FYCO1 FZD3 FZD7 G2E3 GAA GABARAP GABARAPL1 GABBR1 GABRD GABRG1 GAD1 GAK GAL
GAL3ST1 GALNT16 GALNT18 GALNT5 GALNT8 GALNT9 GAPDH GAPT GARNL3 GASK1A GCG GCNT3 GCNT7 GCSH GDE1 GDF10 GDF11 GDF6 GDF7 GDNF GFPT2 GFRA2 GGA1 GGH GGT1
GGT7 GIGYF1 GIMAP4 GIMAP7 GIPR GJA1 GJB3 GLB1 GLB1L2 GLDN GLI3 GLIPR1 GLIPR1L2 GLIPR2 GLRA1 GLRA2 GLRA3 GLRX2 GLT8D2 GLTPD2 GM2A GNAT3 GNAZ GNG2 GNL1
GNPAT GNPDA1 GNPDA2 GOLGA6A GOLGA6B GOLGA6C GOLGA6D GOLPH3 GOLT1B GPBP1 GPC6 GPER1 GPHA2 GPHN GPR108 GPR137C GPR17 GPR171 GPR174 GPR180 GPR37L1 GPR65 GPR75 GPRC5A GPRC5B
GPRC5C GPRIN1 GRAMD1B GRB10 GRHL1 GRIK1 GRIN2A GRIPAP1 GRK2 GRM1 GSAP GSDMC GSKIP GSPT1 GSTM2 GTPBP2 GUCY2C GULP1 GUSB GXYLT1 GYG1 HACL1 HACL2 HAND2 HAO1
HAO2 HAPLN1 HAPSTR1 HAVCR1 HBEGF HCK HCST HDAC10 HDHD2 HDHD3 HEATR4 HEATR5B HEBP1 HECTD4 HEG1 HELLS HEPACAM HEPACAM2 HES4 HEXA HEXIM1 HFM1 HIP1 HIP1R HK2
HLA-DMA HLA-DMB HLA-DPA1 HLA-E HMCN2 HMOX2 HNF1B HOOK2 HOXA2 HP HPGDS HPR HPS6 HPSE HS3ST1 HS3ST3B1 HSD11B1L HSD11B2 HSD17B13 HSD17B3 HSD17B6 HSDL1 HSPA1A HSPA1B HSPA1L
HSPA2 HSPA6 HSPA8 HSPB9 HSPBP1 HTR7 HTRA3 HYKK IAPP IBSP ICA1 ICAM1 ICOSLG IDI2 IDUA IFI30 IFIT2 IFITM5 IFT38 IGDCC3 IGF2R IGFBP3 IGFBP5 IGFBPL1 IGIP
IGKC IGSF10 IGSF8 IL11RA IL13RA2 IL15RA IL17RB IL1R1 IL1RAP IL20 IL20RB IL26 IL27RA IL33 IL37 IL6 IMPA1 INHA INHBB INHBE INKA1 INKA2 INMT INO80C INPP5F
INSIG1 INSL4 INSR INTS13 INTU IPO8 IQCC IQCH IQGAP2 IQSEC1 IQSEC2 IRAK1BP1 IRAK2 IRAK3 IRGQ IRS1 IRX4 ISOC1 IST1 ITCH ITFG1 ITFG2 ITGA7 ITGA9 ITGAX
ITIH1 ITIH4 ITIH5 ITLN1 ITM2A ITM2B ITPR1 ITPR3 ITPRIP ITSN2 JAG2 JAGN1 JCAD JKAMP JMJD4 JOSD1 JTB JUP KANSL3 KAT5 KBTBD4 KCNA6 KCNA7 KCNAB1 KCNC1
KCNF1 KCNG1 KCNH1 KCNIP1 KCNIP2 KCNIP3 KCNIP4 KCNJ15 KCNJ16 KCNJ4 KCNK1 KCNRG KCNS1 KCNT2 KCTD14 KCTD16 KDELR1 KDR KHDC1 KHDC1L KHK KIAA0319 KIAA1210 KIAA1328 KIAA1549L
KIAA1614 KIAA1755 KIDINS220 KIF11 KISS1 KISS1R KITLG KLF15 KLF5 KLF6 KLHL12 KLHL2 KLHL22 KLK8 KLRC3 KLRG1 KNDC1 KPTN KRIT1 KRT222 KRT25 KSR1 L1TD1 L3HYPDH L3MBTL3
L3MBTL4 LAMA5 LAMB2 LAMB3 LAMP2 LAMP3 LAMTOR1 LAMTOR2 LAPTM4A LBH LDAF1 LDLR LDLRAD4 LECT2 LEP LEPR LGMN LGR5 LGSN LHFPL2 LHFPL3 LHFPL5 LIG1 LIG4 LINGO4
LIPA LITAF LIX1 LLGL2 LMAN1 LMBRD1 LMX1A LNP1 LNX2 LOC730098 LOXL4 LPAR4 LPAR6 LPL LRG1 LRP11 LRP1B LRR1 LRRC15 LRRC17 LRRC24 LRRC36 LRRC37A LRRC37A2 LRRC37A3
LRRC43 LRRCC1 LRRK2 LRRN1 LRWD1 LSM14B LSM4 LSM8 LSMEM1 LTK LURAP1 LUZP1 LY96 LYN LYPD1 LYPD3 LZTS3 MAF MAK16 MAN1B1 MAN1C1 MAN2B1 MANBA MANSC1 MAP1LC3A
MAP1LC3B MAP1LC3B2 MAP3K14 MAP3K15 MAP4K2 MAPDA MAPK15 MAPK8IP3 MARCHF1 MARCHF3 MARCO MARF1 MARVELD3 MAST1 MATCAP1 MATN3 MBD1 MBOAT2 MCHR2 MCM2 MDK MED1 MED14 MED23 MEF2C
MEF2D MEMO1 METAP1D METTL23 METTL6 MEX3C MFNG MFSD8 MGAM2 MGAT4B MGAT4C MGLL MGRN1 MIA3 MINDY4 MITD1 MKLN1 MLF1 MLIP MMD MMP1 MMP16 MMP19 MMP2 MMP3
MMP7 MMP8 MMRN2 MNDA MOSPD1 MPLKIP MPO MPPED2 MPV17L MPZL1 MRAP MRAS MREG MRGPRF MROH8 MS4A6A MS4A6E MSH6 MSL1 MSLN MSMP MSS51 MST1 MTA3 MTFR2
MTHFSD MTMR1 MTMR2 MTPAP MUC5AC MUC5B MVB12A MVB12B MVK MYBBP1A MYBPHL MYCBP2 MYCBPAP MYCT1 MYD88 MYEOV MYH15 MYLK3 MYLK4 MYMX MYO16 MYOF MYOM3 MYPN MYT1L
NAA15 NACC1 NADSYN1 NANOGP8 NAP1L3 NAXE NBPF1 NBPF10 NBPF11 NBPF12 NBPF14 NBPF15 NBPF19 NBPF20 NBPF26 NBPF8 NBPF9 NBR1 NCAPH NCOA1 NCS1 NDFIP2 NDNF NDP NDRG3
NDUFA6 NECAP1 NECTIN2 NEGR1 NEIL2 NEK10 NELFCD NELL2 NET1 NEU1 NEU3 NEURL2 NFE2L3 NHERF1 NID1 NIF3L1 NINL NIPBL NISCH NKG7 NKPD1 NKX2-1 NLRC3 NLRC4 NLRP2
NLRP5 NME6 NMRK2 NOL12 NOS1AP NOSTRIN NOX3 NOXA1 NOXRED1 NPAP1 NPAS4 NPHP3 NPHP4 NPL NPPB NPTX1 NR0B1 NR0B2 NR1H2 NRAP NRCAM NREP NRG3 NRP2 NRSN2
NSMCE1 NSUN7 NTAQ1 NTF3 NTNG2 NTRK1 NTRK2 NTS NUCB1 NUDT19 NUDT5 NUP85 NUS1 NXPE3 NXPH3 NYAP1 NYNRIN OAZ1 OCIAD1 ODF2 OIP5 OLFM3 OLFML2A OLFML3 OLR1
ORM1 ORM2 OSBPL5 OSBPL8 OSBPL9 OSTM1 OTUD6A OTX2 OVGP1 OVOL3 OXLD1 OXR1 P3H1 P3H2 P3H4 P4HA1 P4HA2 P4HTM PACRGL PACS1 PACSIN1 PACSIN2 PADI3 PAF1 PAG1
PAGE4 PAH PAIP2 PAK3 PALD1 PAPPA2 PAQR4 PAQR5 PARM1 PAXIP1 PBLD PBX4 PCBP3 PCDH10 PCDH11X PCDH11Y PCDH15 PCDH17 PCDH20 PCDHA11 PCDHA6 PCDHAC1 PCDHB14 PCDHB16 PCDHB3
PCDHB5 PCDHGA1 PCDHGA10 PCDHGA11 PCDHGA12 PCDHGA2 PCDHGA3 PCDHGA4 PCDHGA5 PCDHGA6 PCDHGA7 PCDHGA8 PCDHGA9 PCDHGB1 PCDHGB2 PCDHGB3 PCDHGB4 PCDHGB5 PCDHGB6 PCDHGB7 PCDHGC4 PCDHGC5 PCED1B PCOLCE PCP2
PCSK1N PCSK2 PDCD11 PDCD6IP PDE6B PDE6D PDE6G PDE6H PDGFB PDGFD PDGFRB PDP1 PDXDC1 PDZK1 PEA15 PEF1 PELI3 PEMT PENK PEX11B PEX2 PEX7 PFAS PFN3 PGAP4
PGBD2 PGLYRP1 PGLYRP4 PGS1 PHEX PHF14 PHGR1 PHKA1 PHLDB1 PHLPP2 PHOSPHO2 PI15 PICALM PIEZO2 PIGP PIGQ PIH1D2 PIK3C2A PIK3CB PIK3CD PIK3R4 PINLYP PIP5K1B PITPNA PITPNB
PITPNM1 PITPNM2 PKIG PKM PKN3 PLA2G15 PLA2G4A PLA2G4E PLA2G4F PLAC1 PLAGL1 PLAU PLCG2 PLCH1 PLD1 PLEK2 PLEKHA6 PLEKHM1 PLEKHM3 PLEKHS1 PLG PLGLB1 PLGLB2 PLIN5 PLOD1
PLPP5 PLPP6 PLPP7 PLSCR2 PMAIP1 PMEPA1 PMF1 PMF1-BGLAP PNOC PODXL PODXL2 POGLUT3 POLB POLE2 POLR3H POP7 POR PORCN POU2AF2 POU2F1 POU2F2 PPA1 PPARG PPIL6 PPIP5K2
PPM1J PPM1N PPOX PPP1CC PPP1R11 PPP1R15A PPP1R21 PPP1R3D PPP1R3F PPP5C PPT1 PPT2 PRAF2 PRCP PRDM10 PRDM14 PRDX3 PREX1 PRICKLE2 PRKAR2A PRKCA PRKCD PRKCE PRKD3 PRKG1
PRNP PRODH PRPF6 PRPS1 PRPS1L1 PRPS2 PRR13 PRR15 PRR22 PRR9 PRRC1 PRRG1 PRSS1 PRSS2 PRSS27 PRSS3 PRTG PRTN3 PRX PSAP PSD3 PSG11 PSMA4 PSMA7 PSMA8
PSMB10 PSMB8 PSMC4 PSME3IP1 PTAFR PTGR2 PTGR3 PTGS1 PTGS2 PTK2 PTK7 PTPN22 PTPN23 PTPN9 PTPRA PTPRB PTPRC PTPRD PTPRK PTPRN2 PTPRZ1 PUSL1 PVR PXT1 QPRT
QRICH2 QRSL1 QSOX1 QTGAL RAB11A RAB11B RAB11FIP1 RAB11FIP2 RAB11FIP3 RAB11FIP4 RAB11FIP5 RAB12 RAB14 RAB15 RAB17 RAB20 RAB22A RAB26 RAB29 RAB30 RAB31 RAB33A RAB36 RAB3D RAB40A
RAB40AL RAB40B RAB40C RAB41 RAB44 RAB5A RAB5B RABEP1 RABEP2 RABEPK RABGGTB RABL2A RABL2B RAD1 RAD23A RAD51C RAET1G RAET1L RALY RAMP2 RANBP2 RANBP6 RANGAP1 RAPGEF1 RASA1
RASA2 RASA4 RASA4B RASGEF1B RASL10B RASSF10 RBBP8NL RBMS3 RBP5 RBSN RC3H2 RCAN2 RCHY1 RCN3 RCOR2 RDH5 RELL2 RELN REPS1 REX1BD RFC3 RFFL RFT1 RFX1 RFX3
RFX5 RGL1 RGPD1 RGPD2 RGPD3 RGPD4 RGPD5 RGPD6 RGPD8 RGR RGS14 RGS17 RGS5 RGS6 RGS8 RGS9 RHBDF1 RHOBTB3 RHOH RHOQ RILPL2 RIMBP3 RIMBP3B RIMBP3C RINL
RIPK4 RLIG1 RNASE1 RND1 RNF121 RNF13 RNF135 RNF144A RNF149 RNF151 RNF157 RNF167 RNF182 RNF26 RNF39 ROBO2 ROBO3 ROPN1L ROS1 RP2 RP9 RPGRIP1 RPIA RPL12 RPL7A
RPRD2 RPS12 RPS6KA3 RPTOR RRAGA RRAGB RRAGC RRAGD RRAS RRP12 RSC1A1 RSKR RSL1D1 RSPO1 RSU1 RTCB RTN2 RUBCN RUFY1 RUMY1 RUMY2 RUMY3 RUMY4 RUNDC3A RUNX1
RUNX3 RUSC1 RUSF1 RWDD2A RYR1 RYR3 S100B S1PR1 SACK1E SAFB2 SALL2 SALL4 SAMD11 SAMD5 SAMD9 SAPCD1 SARS2 SASS6 SAYSD1 SBSN SBSPON SCAMP1 SCAMP2 SCAMP3 SCAMP4
SCARB1 SCCPDH SCG2 SCG3 SCGB2A1 SCN3B SCN8A SCNN1A SCRN3 SDF2 SEC13 SEC14L4 SEC22A SEC23B SEC23IP SEC24A SEC24B SEC24C SEC24D SEC31A SEC31B SELPLG SEMA3A SEMA3D SEMA3E
SEMA4B SEMA4D SEMA4G SEMA7A SENP8 SEPSECS SERINC5 SERPINA1 SERPINA4 SERPINB5 SERPIND1 SERTM1 SETDB1 SEZ6L SFXN4 SGCE SGK3 SH3BP5L SH3RF1 SHANK2 SHISA2 SHISA9 SHISAL1 SHLD1 SHOX
SHROOM1 SHROOM4 SIAH2 SIGLEC14 SIGLEC7 SIK1 SIK2 SIKE1 SIRPB1 SIRT6 SIX5 SLA2 SLAMF7 SLC12A1 SLC12A2 SLC12A6 SLC15A3 SLC16A10 SLC16A6 SLC18A2 SLC1A3 SLC22A23 SLC22A3 SLC23A2 SLC25A25
SLC25A35 SLC26A11 SLC26A2 SLC26A7 SLC27A4 SLC28A2 SLC29A3 SLC2A8 SLC30A1 SLC30A2 SLC30A3 SLC30A8 SLC33A1 SLC33A2 SLC35B1 SLC35B2 SLC35D4 SLC35F6 SLC38A5 SLC38A9 SLC39A3 SLC39A5 SLC43A1 SLC43A3 SLC44A2
SLC45A3 SLC48A1 SLC49A4 SLC4A11 SLC4A1AP SLC4A9 SLC51B SLC66A1 SLC6A11 SLC6A12 SLC6A14 SLC6A15 SLC6A3 SLC6A4 SLC71A1 SLC7A11 SLC7A14 SLC7A4 SLC7A5 SLC7A6 SLC9A6 SLC9A7 SLCO5A1 SLF2 SLFN5
SLITRK5 SMAD2 SMAD3 SMAD4 SMARCA1 SMARCA2 SMARCD1 SMG1 SMG7 SMG8 SMG9 SMIM17 SMIM3 SMIM5 SMIM8 SMOX SMPD2 SMU1 SMURF1 SMYD4 SNAP25 SNRK SNX11 SNX14 SNX15
SNX16 SNX17 SNX21 SNX22 SNX24 SNX25 SNX27 SNX5 SNX7 SNX8 SOBP SOCS1 SOHLH2 SORCS2 SOS2 SOSTDC1 SOX15 SOX30 SP2 SPA17 SPACA9 SPACDR SPAG16 SPANXA1 SPANXA2
SPANXB1 SPANXC SPANXD SPANXN4 SPARC SPATA21 SPATA33 SPATA4 SPATA6 SPATA7 SPCS1 SPCS2 SPECC1 SPEG SPG21 SPHK1 SPINK4 SPINK5 SPINK9 SPINT2 SPIRE2 SPNS1 SPOCK1 SPON1 SPON2
SPOPL SPPL2A SPPL3 SPRYD3 SPRYD7 SPTAN1 SPTBN2 SQLE SQSTM1 SRC SREBF2 SRR SRRM5 SSNA1 SSTR1 ST14 ST3GAL2 ST3GAL5 ST6GALNAC5 STAM STAM2 STARD13 STARD3 STARD3NL STARD5
STEAP2 STING1 STK11IP STK39 STMN2 STMN4 STOM STOML1 STPG3 STX10 STX12 STX16 STX1A STX1B STX2 STX3 STX8 SULT2B1 SUMF2 SUSD4 SUSD5 SV2C SYBU SYCE1 SYK
SYNC SYNCRIP SYNDIG1 SYNGR3 SYNPO2 SYNPR SYT10 SYT13 SYT14 SYT4 SYT6 SYTL3 SYTL4 SZT2 TAC3 TACSTD2 TAGLN2 TAMALIN TAOK1 TAS2R10 TASL TAX1BP3 TBC1D14 TBC1D22A TBC1D28
TBC1D3 TBC1D32 TBC1D3B TBC1D3C TBC1D3D TBC1D3E TBC1D3F TBC1D3G TBC1D3H TBC1D3I TBC1D3K TBC1D3L TBC1D5 TBK1 TBX4 TCAF1 TCEA3 TCEANC2 TDRD10 TDRD6 TDRP TECPR1 TEP1 TEPSIN TESMIN
TET3 TEX14 TEX36 TEX38 TEX55 TEX9 TFAP2D TFDP2 TFG TGFA TGFB1I1 TGFB2 TGFB3 TGFBR3L TGFBRAP1 TGM1 THAP7 THBS3 THBS4 THOC3 TIGD6 TIMP1 TIMP3 TIPE2 TIPRL
TLCD2 TLCD5 TLL1 TLR2 TM2D1 TM2D2 TM7SF2 TM9SF3 TMBIM1 TMC4 TMC7 TMCC3 TMED2 TMED8 TMEM102 TMEM108 TMEM109 TMEM121B TMEM123 TMEM131 TMEM131L TMEM135 TMEM145 TMEM164 TMEM167A
TMEM178A TMEM178B TMEM181 TMEM182 TMEM184C TMEM198 TMEM209 TMEM215 TMEM231 TMEM234 TMEM248 TMEM25 TMEM256 TMEM263 TMEM267 TMEM270 TMEM35A TMEM39A TMEM39B TMEM45A TMEM54 TMEM61 TMEM63A TMEM65 TMEM68
TMEM87B TMEM8B TMEM9 TMIE TMSB4X TMT1B TMTC4 TMUB2 TNFSF12 TNFSF12-TNFSF13 TNFSF13B TNFSF14 TNFSF4 TNK2 TNNC2 TNNI3 TNRC6A TNXB TOB1 TOM1L2 TOMM34 TOR1A TOX4 TP53 TP53I3
TP73 TPD52L2 TPK1 TPRA1 TPRG1L TPSAB1 TRA2A TRAF3IP2 TRAF3IP3 TRAF7 TRAK2 TRAPPC11 TRAPPC14 TRAPPC2 TRAPPC2B TRAPPC2L TRAPPC3L TRAPPC5 TRAPPC9 TREH TREM2 TRIM17 TRIM33 TRIM41 TRIM44
TRIM51 TRIM51G TRIM62 TRIM65 TRIM7 TRIM72 TRIM8 TRIO TRIP10 TRPC1 TRPM3 TRPM7 TRUB1 TSGA13 TSLIG3A TSLIG3B TSLP TSPAN1 TSPAN11 TSPAN12 TSPAN14 TSPAN15 TSPAN8 TSPO TTC33
TTC9B TTI1 TTL TUB TUFT1 TUSC1 TUSC2 TVP23A TYR TYRP1 UBA5 UBA7 UBAP1 UBE2A UBE2B UBE3C UBIAD1 UBR1 UBTD1 UCN UCN2 UGT1A6 UGT3A1 UHRF2 ULBP2
ULBP3 UNC13B UNC13C UNC13D UNC80 UPF2 UPF3A UPP2 UPRT URM1 USF2 USH1G USP18 USP27X USP34 USP4 USP40 USP47 USP6 USP8 USP9Y UTP3 VAC14 VAMP7 VAV2
VBP1 VCAN VGF VLDLR VMA22 VN1R1 VNN1 VPS13D VPS25 VPS28 VPS29 VPS36 VPS37A VPS37C VPS37D VPS4B VPS51 VPS53 VRK3 VSIG1 VSTM1 VSTM4 VTA1 VTI1A VTI1B
VTN VWA8 VWCE WASH6P WASHC1 WASHC2A WASHC2C WASHC3 WBP11 WBP4 WDFY1 WDFY2 WDR11 WDR24 WDR38 WDR48 WDR54 WDR59 WDR72 WDR81 WDR83 WDTC1 WFDC10B WNK3 WNT2
WNT2B WNT3 WNT3A WNT4 WNT5B WNT9B XAB2 XAGE2 XAGE3 XAGE5 XK XKR4 XPO1 XRCC2 YBX1 YDJC YIF1A YIF1B YIPF4 YIPF5 YIPF6 YJU2B YWHAG ZBTB39 ZC3H10
ZC4H2 ZCCHC18 ZCCHC3 ZDHHC13 ZDHHC14 ZDHHC17 ZDHHC20 ZDHHC24 ZFAND3 ZFP37 ZFP90 ZFYVE16 ZFYVE27 ZFYVE9 ZG16B ZGLP1 ZIC5 ZMYND19 ZNF10 ZNF132 ZNF133 ZNF143 ZNF213 ZNF215 ZNF229
ZNF232 ZNF266 ZNF326 ZNF33A ZNF33B ZNF341 ZNF365 ZNF37A ZNF442 ZNF510 ZNF511 ZNF511-PRAP1 ZNF526 ZNF530 ZNF540 ZNF550 ZNF563 ZNF569 ZNF574 ZNF581 ZNF586 ZNF605 ZNF613 ZNF614 ZNF624
ZNF626 ZNF638 ZNF644 ZNF691 ZNF768 ZNF813 ZNF891 ZNHIT6 ZNRF1 ZNRF2 ZPR1 ZSWIM3 ZYG11B
